# pyrimidine ribonucleotide catabolic process

Organism: Macaca mulatta
Source: Gene Ontology annotations
Aspect: biological process
Evidence codes: IEA electronic annotation

The chemical reactions and pathways resulting in the breakdown of a pyrimidine ribonucleotide, a compound consisting of nucleoside (a pyrimidine base linked to a ribose sugar) esterified with a phosphate group at either the 3' or 5'-hydroxyl group of the sugar.

Genes annotated directly (2):
- ENTPD4 (ectonucleoside triphosphate diphosphohydrolase 4): involved in, IEA
- ENTPD7 (ectonucleoside triphosphate diphosphohydrolase 7): involved in, IEA

Further genes annotated to more specific terms (9):
- CDA (cytidine deaminase)
- DPYD (dihydropyrimidine dehydrogenase)
- DPYS (dihydropyrimidinase)
- ENTPD5 (ectonucleoside triphosphate diphosphohydrolase 5)
- NT5C (5', 3'-nucleotidase, cytosolic)
- NT5M (5',3'-nucleotidase, mitochondrial)
- UPB1 (beta-ureidopropionase 1)
- UPP1 (uridine phosphorylase 1)
- UPP2 (uridine phosphorylase 2)

Identifier: GO:0009222
Synonyms: pyrimidine ribonucleotide breakdown; pyrimidine ribonucleotide catabolism; pyrimidine ribonucleotide degradation
Parent terms: is a pyrimidine nucleotide catabolic process; is a pyrimidine ribonucleotide metabolic process; is a ribonucleotide catabolic process
Child terms with annotated genes: CMP catabolic process (6); CTP catabolic process (1); UDP catabolic process (3); TMP catabolic process (3); UMP catabolic process (7); UTP catabolic process (1)
